Phenotype: Recurrent deep vein thrombosis
Species: Homo sapiens
Database: Human Phenotype Ontology gene annotations
Description: Repeated episodes of the formation of a blot clot in a deep vein.
Identifier: HP:0004850
Synonyms: Recurrent deep vein blood clot; Recurrent venous thrombosis
Parent terms: is a Deep venous thrombosis

Genes with this phenotype in their diseases (3):
- F8 (coagulation factor VIII): X-Linked Thrombophilia due to Factor VIII Defect (OMIM:301071, 1/1)
- PROC (protein C, inactivator of coagulation factors Va and VIIIa): thrombophilia due to protein C deficiency, autosomal recessive (OMIM:612304, 4/9)
- SERPIND1 (serpin family D member 1): heparin cofactor 2 deficiency (OMIM:612356)
